# u12-type spliceosomal complex

Organism: Homo sapiens
Source: Harmonizome dataset COMPARTMENTS Curated Protein Localization Evidence Scores
Set type: cellular component
Association: protein-cellular component associations by integrating evidence from manual literature curation
Measurement: association by literature curation

Any spliceosomal complex that forms during the splicing of a messenger RNA primary transcript to excise an intron; the series of U12-type spliceosomal complexes is involved in the splicing of the majority of introns that contain atypical AT-AC terminal dinucleotides, as well as other non-canonical introns. The entire splice site signal, not just the terminal dinucleotides, is involved in determining which spliceosome utilizes the site. (Gene Ontology, GO_0005689)

Genes (24):
- SNRPD3 (small nuclear ribonucleoprotein D3 polypeptide)
- SNRPN (small nuclear ribonucleoprotein polypeptide N)
- SNRPB (small nuclear ribonucleoprotein polypeptides B and B1)
- SNRPF (small nuclear ribonucleoprotein polypeptide F)
- SNRPG (small nuclear ribonucleoprotein polypeptide G)
- SNRPE (small nuclear ribonucleoprotein polypeptide E)
- SF3B5 (splicing factor 3b subunit 5)
- SF3B4 (splicing factor 3b subunit 4)
- SF3B1 (splicing factor 3b subunit 1)
- SF3B2 (splicing factor 3b subunit 2)
- SF3B3 (splicing factor 3b subunit 3)
- ZRSR2 (zinc finger CCCH-type, RNA binding motif and serine/arginine rich 2)
- RNPC3 (RNA binding region (RNP1, RRM) containing 3)
- SNRPD2 (small nuclear ribonucleoprotein D2 polypeptide)
- PHF5A (PHD finger protein 5A)
- SNRPD1 (small nuclear ribonucleoprotein D1 polypeptide)
- YBX1 (Y-box binding protein 1)
- ZMAT5 (zinc finger matrin-type 5)
- DHX15 (DEAH-box helicase 15)
- SNRNP35 (small nuclear ribonucleoprotein U11/U12 subunit 35)
- PDCD7 (programmed cell death 7)
- SNRNP48 (small nuclear ribonucleoprotein U11/U12 subunit 48)
- SNRNP25 (small nuclear ribonucleoprotein U11/U12 subunit 25)
- ZCRB1 (zinc finger CCHC-type and RNA binding motif containing 1)
